Gene list: Endothelial Cell Of venule - Large Intestine
Species: Homo sapiens
Database: Enrichr library HuBMAP ASCTplusB augmented 2022
Set type: marker genes of a cell type
Resource: https://hubmapconsortium.github.io/ccf-asct-reporter/

Genes (103):
- RP11-286H14.2
- RP11-294C11.3
- RP11-286H14.4
- RP11-292I17.1
- RP11-287J9.1
- RP11-286H14.1
- RP11-290P14.2
- RP11-291L19.1
- RP11-291C6.1
- RP11-281O15.2
- RP11-287D1.3
- RP11-289I10.2
- RP11-289K10.1
- RP11-294C11.11
- RP11-284B18.3
- RP11-274E7.2
- RP11-272P10.3
- RP11-293F5.8
- RP11-290L1.6
- RP11-292K15.1
- RP11-290D2.5
- RP11-271C24.3
- RP11-294C11.1
- RP11-274E6.1
- RP11-288C17.3
- RP11-272J7.6
- RP11-274B21.13
- RP11-285A15.1
- RP11-273P3.1
- RP11-286B5.1
- RP11-285M22.2
- RP11-282M16.1
- RP11-288G3.3
- CD34 (CD34 molecule)
- RP11-291O7.1
- RP11-290L1.4
- RP11-290L7.5
- RP11-28O3.1
- RP11-274B21.2
- RP11-290L1.7
- RP11-272L13.2
- RP11-282M24.1
- RP11-289I10.3
- RP11-270M14.1
- RP11-290O12.1
- RP11-271K11.1
- RP11-270L13.1
- RP11-288G3.4
- RP11-28P17.3
- RP11-288D15.1
- RP11-270B14.1
- RP11-272G22.3
- RP11-289A15.1
- CD36 (CD36 molecule (CD36 blood group))
- RP11-292B8.2
- RP11-292K15.2
- RP11-281J9.1
- RP11-272M24.2
- RP11-270F18.2
- RP11-272G22.2
- RP11-290L7.3
- RP11-274B18.3
- RP11-293I14.2
- RP11-290H9.2
- RP11-294C11.10
- RP11-271K11.5
- RP11-284H12.1
- RP11-270C12.3
- RP11-272L13.4
- RP11-274B21.1
- RP11-281P11.1
- RP11-271K11.6
- RP11-293B7.1
- RP11-293B20.2
- RP11-293D9.2
- RP11-293K19.1
- RP11-274E7.1
- RP11-274B21.4
- RP11-293A21.2
- RP11-287F9.1
- RP11-281O15.5
- RP11-291H24.1
- RP11-288C17.1
- RP11-289E15.1
- RP11-274B21.12
- RP11-288K12.1
- RP11-281B1.2
- RP11-288E14.2
- RP11-281O15.7
- RP11-288H12.3
- PECAM1 (platelet and endothelial cell adhesion molecule 1)
- RP11-274J15.2
- RP11-272G22.1
- RP11-281H11.2
- RP11-293G6__B.8
- RP11-28B23.1
- RP11-274B21.3
- RP11-284L19.1
- RP11-290I21.2
- RP11-274B21.5
- RP11-283C24.2
- RP11-286N22.8
- RP11-291L22.9
